transforming growth factor beta receptor activity, type III
Sus scrofa, Gene Ontology annotations

Combining with transforming growth factor beta to initiate a change in cell activity; facilitates ligand binding to type I and type II TGF-beta receptors.

Identifier: GO:0070123
Synonyms: type III TGF-beta receptor activity; type III TGFbeta receptor activity; type III transforming growth factor beta receptor activity
Parent terms: is a transforming growth factor beta receptor activity
Aspect: molecular function
Evidence codes: IEA electronic annotation; ISS sequence or structural similarity

Genes annotated directly (1):
- TGFBR3 (transforming growth factor beta receptor 3): enables, IEA; ISS PMID:1333192
